Organism: Canis lupus familiaris
Source: Gene Ontology annotations
Aspect: molecular function
Evidence codes: IBA biological aspect of ancestor; IEA electronic annotation

Genes annotated directly: enables, IEA (29):
- A0A8I3Q8G3
- A0A8I3RYD2
- AQR (aquarius intron-binding spliceosomal factor)
- DDX19B
- DDX23
- DDX3X
- DDX6
- DHX15
- DHX16
- DHX29
- DHX32
- DHX33
- DHX34
- DHX35
- DHX38
- DHX40
- DHX57
- DHX58
- FANCM (FA complementation group M)
- G3BP1 (G3BP stress granule assembly factor 1)
- HELZ
- IFIH1
- LOC119868757
- LOC479071
- SNRNP200 (small nuclear ribonucleoprotein U5 subunit 200)
- SUPV3L1
- TDRD12 (tudor domain containing 12)
- TDRD9 (tudor domain containing 9)
- YTHDC2 (YTH N6-methyladenosine RNA binding protein C2)

Genes annotated directly: enables, IEA; IBA (38):
- DDX39B
- DDX56
- EIF4A2 (eukaryotic translation initiation factor 4A2)
- DDX42
- DDX20
- DDX46
- DDX41
- A0A8I3PNI8
- DDX50
- DDX52
- DDX5
- DDX59
- DDX28
- MTREX
- DDX17
- DDX24
- EIF4A3 (eukaryotic translation initiation factor 4A3)
- EIF4A1 (eukaryotic translation initiation factor 4A1)
- A0A8I3RUZ1
- DDX47
- DDX21
- DDX54
- DHX36
- DDX25
- DDX55
- DDX39A
- DDX18
- DHX30
- DDX27
- DDX31
- DHX9
- DHX8
- DDX1
- DDX10
- DDX49
- DDX51
- DDX43
- UPF1

Further genes annotated to more specific terms (3):
IGHMBP2, MOV10, MOV10L1

GO term: RNA helicase activity
Unwinding of an RNA helix, driven by ATP hydrolysis.
Identifier: GO:0003724
Synonyms: ATP-dependent RNA helicase activity
Parent terms: is a helicase activity; is a ATP-dependent activity, acting on RNA; is a catalytic activity, acting on RNA
Child terms with annotated genes: 5'-3' RNA helicase activity (4); 3'-5' RNA helicase activity (6)
